# D-Raffinose

Organism: Homo sapiens
Source: DSigDB
Evidence: text mining of abstracts

Genes named with it (4):
- SLC7A1 (solute carrier family 7 member 1): PMID 19734287, 22328090, 22986194, 23771624, 20415153, 24676763
- GLA (galactosidase alpha): PMID 20591661, 21328875, 20592022, 20592022, 19777168, 19937437
- PRSS3 (serine protease 3): PMID 22881440, 20509048, 24191699, 20714719, 25049637
- CFB (complement factor B): PMID 23898339, 23716183, 23749275, 23378116, 19648349, 22803347
